# cerebellum anterior vermis

Organism: Mus musculus
Source: Alliance of Genome Resources curated wild-type expression
Aspect: anatomical structure

Genes expressed here (1):
- Acp2 (acid phosphatase 2, lysosomal): (TS28, immunohistochemistry) PMID:23780826

Identifier: EMAPA:36844
Parent terms: part of cerebellum vermis; part of cerebellum anterior lobe
